Gene set: sod1
Species: Homo sapiens
Database: Harmonizome dataset GeneRIF Biological Term Annotations
Description: superoxide dismutase 1, soluble. The protein encoded by this gene binds copper and zinc ions and is one of two isozymes responsible for destroying free superoxide radicals in the body. The encoded isozyme is a soluble cytoplasmic protein, acting as a homodimer to convert naturally-occuring but harmful superoxide radicals to molecular oxygen and hydrogen peroxide. The other isozyme is a mitochondrial protein. Mutations in this gene have been implicated as causes of familial amyotrophic lateral sclerosis. Rare transcript variants have been reported for this gene. [provided by RefSeq, Jul 2008] (NCBI Entrez Gene Database, 6647)
Set type: biological term
Association: gene-biological term associations from literature-supported statements describing functions of genes
Measurement: association by literature curation

Genes (74):
- AKT3 (AKT serine/threonine kinase 3)
- ALOX5 (arachidonate 5-lipoxygenase)
- ALS2 (alsin Rho guanine nucleotide exchange factor ALS2)
- AMFR (autocrine motility factor receptor)
- ANG (angiogenin)
- APP (amyloid beta precursor protein)
- ATXN3 (ataxin 3)
- BACE1 (beta-secretase 1)
- BAX (BCL2 associated X, apoptosis regulator)
- BCL2 (BCL2 apoptosis regulator)
- CAT (catalase)
- CCS (copper chaperone for superoxide dismutase)
- CHRM1 (cholinergic receptor muscarinic 1)
- CNTF (ciliary neurotrophic factor)
- COMMD1 (copper metabolism domain containing 1)
- COQ7 (coenzyme Q7, hydroxylase)
- CP (ceruloplasmin)
- CRYAB (crystallin alpha B)
- CSTB (cystatin B)
- DNAJB2 (DnaJ heat shock protein family (Hsp40) member B2)
- DVL1 (dishevelled segment polarity protein 1)
- ELAVL1 (ELAV like RNA binding protein 1)
- ELK1 (ETS transcription factor ELK1)
- EPHA3 (EPH receptor A3)
- ERVW-1 (endogenous retrovirus group W member 1, envelope)
- FAS (Fas cell surface death receptor)
- FGF2 (fibroblast growth factor 2)
- FMO1 (flavin containing dimethylaniline monoxygenase 1)
- FUS (FUS DNA/RNA binding protein)
- GPX1 (glutathione peroxidase 1)
- GSTP1 (glutathione S-transferase pi 1)
- HECW1 (HECT, C2 and WW domain containing E3 ubiquitin protein ligase 1)
- HFE (homeostatic iron regulator)
- HMGCR (3-hydroxy-3-methylglutaryl-CoA reductase)
- HSPA4L (heat shock protein family A (Hsp70) member 4 like)
- HSPB1 (heat shock protein family B (small) member 1)
- HSPB2 (heat shock protein family B (small) member 2)
- HSPB8 (heat shock protein family B (small) member 8)
- HTR1A (5-hydroxytryptamine receptor 1A)
- IL17A (interleukin 17A)
- IRAK3 (interleukin 1 receptor associated kinase 3)
- ITGB2 (integrin subunit beta 2)
- KARS1 (lysyl-tRNA synthetase 1)
- KIF1B (kinesin family member 1B)
- KIF3A (kinesin family member 3A)
- KIFAP3 (kinesin associated protein 3)
- LOC643387
- MAPT (microtubule associated protein tau)
- NCF2 (neutrophil cytosolic factor 2)
- NEFL (neurofilament light chain)
- NFKB1 (nuclear factor kappa B subunit 1)
- P4HB (prolyl 4-hydroxylase subunit beta)
- PARK7 (Parkinsonism associated deglycase)
- PRDX2 (peroxiredoxin 2)
- RAC1 (Rac family small GTPase 1)
- RAD54B (RAD54 homolog B)
- RNF19A (ring finger protein 19A, RBR E3 ubiquitin protein ligase)
- S100A6 (S100 calcium binding protein A6)
- SELP (selectin P)
- SIRT5 (sirtuin 5)
- SOD1 (superoxide dismutase 1)
- SOD2 (superoxide dismutase 2)
- SOD3 (superoxide dismutase 3)
- SPARC (secreted protein acidic and cysteine rich)
- SRR (serine racemase)
- STAT1 (signal transducer and activator of transcription 1)
- STUB1 (STIP1 homology and U-box containing protein 1)
- TARDBP (TAR DNA binding protein)
- TIAL1 (TIA1 cytotoxic granule associated RNA binding protein like 1)
- UCP2 (uncoupling protein 2)
- VAPB (VAMP associated protein B and C)
- VEGFA (vascular endothelial growth factor A)
- VGF (VGF nerve growth factor inducible)
- VSX1 (visual system homeobox 1)
